Asthenia
Homo sapiens, Rat Genome Database disease ontology annotations

Clinical sign or symptom manifested as debility, or lack or loss of strength and energy.

Identifier: DOID:9003000
Synonyms: Asthenias
Parent terms: is a Signs and Symptoms
Evidence codes: EXP inferred from experiment; IAGP association of genotype and phenotype

Genes annotated directly (2):
- IL2 (interleukin 2): EXP from CTD PMID:8635092
- NOD2 (nucleotide binding oligomerization domain containing 2): IAGP from ClinVar PMID:25741868
